Organism: Homo sapiens
Source: Probes & Drugs

Targets (4):
- ALDH1A1 (aldehyde dehydrogenase 1 family member A1): biochemical pActivity 4.4
- MAPT (microtubule associated protein tau): biochemical pActivity 5.1
- AMPC: biochemical pActivity 6.5
- KDM4E (lysine demethylase 4E): biochemical pActivity 4.65

Compound: PD229566
